Lymphoma_Sriuranpong04_670genes_Epithelium(N)Metaplastic/DisplasticLesions(R)Carcinoma(T)
Homo sapiens, GeneSigDB

Supplemental Table 1. List of genes differentially expressed in normal nasopharyngeal epithelium (N)  metaplastic and displastic lesions (R)  and carcinoma (T).

Tissue: Lymphoma
Study organism: Human
Platform: Incyte Genomics
Source paper: PMID 15297395, SuppTable11

Genes (469):
ERO1B, GSTA3, GAPDH, CDK10, MYH11, PYGO1, C1QL1, MVD, P2RY8, MS4A6A, MOCOS, DIO2, METAP2, TACO1, PTPRZ1, STRA6, NXF1, RBM6, SLC22A4, HRH1, KLF4, CLDN7, GPX2, NISCH, SLC6A3,
TGFA, GALNT18, ME2, HPS3, CLMN, PSMD7, TSG101, COG8, GOLM2, CAPZA2, KLK10, ELAPOR1, ATXN1, OFD1, TET1, PRDX1, PSCA, CGB8, BCL3, EXT1, DNALI1, EIF4G2, ZFP91, CD59, ALDH1A1,
CES1, SPAG6, C5AR1, TGFBR3, DVL3, RPS15A, IDH3G, BRD8, GALNT3, GPR143, VPS39, HMGN4, SPRR3, RDH10, PPP1R2, TP53BP1, PALMD, LGR6, MSL1, CYP20A1, OSBPL6, KISS1, FN1, PDK3, TMEM97,
RPS2, MTFP1, NPHP4, HNRNPA3, MGP, WDFY2, ALCAM, C2CD2L, SPIB, BTG1, COL5A1, OSBPL5, IL1RN, ACYP1, CEP170B, OGFOD2, RPL7A, CEACAM6, MANBA, NUF2, ABCC3, DNAJC1, PRMT1, INHBB, AXIN2,
DNAL4, MITF, LBR, MYO1D, TMSB10, FLRT3, NOL7, MASP2, MAT2B, M6PR, DNAJC10, FCGRT, PEX5, MBTPS1, GALNS, SPAG8, CETN2, RBPMS, CAST, GPC4, TUBB4B, SH3BGRL3, MRPL45, CAPN3, PERP,
SERPINB2, NPIPA1, RAP1B, MED14, RMI2, RAB28, ASS1, GHR, RBM26, CES2, EDF1, KRT1, ZNF76, PSAP, MTRR, PIBF1, SET, AP1S2, DRC4, CNN1, KLK11, RAB4B, PTPRU, PIGR, CIB1,
MPZL1, CASP10, ARRDC4, RIC8B, TRNP1, IDS, SLC16A3, BCL6, RBMX2, NNMT, TMPO, EPHB3, ELF3, POC1B, HPS1, POLR2D, TRIP4, EML1, ZNF204P, FOXJ1, EIF4G1, FHL1, LGALS8, CYP4F12, KDR,
FKBP1B, INSR, PKM, ABO, CCNB1, FBXO7, RAB22A, MCM3AP, HBG2, CCNL2, CLBA1, ARL4D, SMARCD3, COL1A2, ERGIC1, DDO, SPARC, SIAH2, BCO2, TACSTD2, ERBB3, MPI, RBM18, SFTPC, PSMB2,
FMO2, PTK6, GJB5, PSMA5, MS4A7, EPHA2, NME5, KLK6, SPG7, PARP1, STOM, BAZ2B, SLC50A1, KIAA1958, PHF2, NFE2L1, GYPB, PDE8B, DOCK9, MUC1, EP400, NCK2, RPL14, KLC1, TUBB4A,
SLC39A7, PABPC1, SEPTIN10, NDUFA12, FARP1, IK, ZNF281, CRIP2, FNDC4, MUC5B, U2AF2, ARHGDIA, INPP4B, ZNF641, RPS6, ITPRIPL2, MAFG, RRAD, STAR, CFB, TLE2, ARL3, RALA, STMN1, NDUFA5,
NR4A3, YIF1A, GPD1L, MCTS1, SPACA9, FDPS, UBE2C, SELENOP, NEK9, SYN1, RALB, GARS1, PRKCZ, S100A11, RANBP1, TSPAN2, DEFB1, TUBB, NSMCE4A, EBNA1BP2, MYL5, ACACB, MCC, HBG1, SLK,
HAX1, GNPAT, UBQLN2, BMP1, ENPP3, KRCC1, COBL, HS3ST1, EEF1D, ZC3H11A, C3, TMSB4X, FAM219B, GABRP, ENTPD1, DMTF1, TGM1, CALR, CHEK1, SAA2, TRIM2, EREG, IQGAP1, RBM15, PHYH,
KLHL21, CD180, PFN2, HOXB5, CD9, LCP2, RARRES1, NOLC1, KCNJ2, SCD, GALC, RPL38, ETV1, KRT4, SLC10A3, CP, H3-5, PGM2L1, MTOR, ZBTB14, IL13RA1, TMEM94, ZNF3, GALE, ENO2,
RIPK1, ZNF135, PLCH2, MAGED2, OCLN, ASL, YIPF3, RTF2, FAU, SDC2, HUS1, SLC26A4, BRD2, MTDH, SLC1A1, NEIL2, PNMA1, SETBP1, ANP32A, ABCC6, DSTN, RBM5, NUCB2, ALDOA, SPRR1A,
CEP104, PYROXD2, SERPINB6, SERPINE1, NR3C2, SERPINB3, CLDN10, KLF2, ARNT2, UGT1A1, BET1L, SLC3A2, COL8A1, RPGR, EEF1A1, PDK2, ARHGEF33, KLC4, AC090579.1, TPM4, BSCL2, STRA13, LRRC34, LAPTM4A, MRGBP,
ACP3, GLIS2, UPRT, MORF4L2, TXNDC12, OXTR, TERF2IP, UBXN10, DGAT2, SCNN1A, ITGB4, HSPA1L, F2RL1, TMEM185A, TMPRSS2, UBB, RAMP2, DPYD, YY1AP1, ZFHX3, WDR86, MAOA, TMEM164, GNRH1, PGAM1,
PEX10, PKD1, CX3CL1, HDC, IL11, CLTC, ATP5MC1, PHLPP1, NEBL, CYP2J2, PPP1R7, ABT1, ARLN, KIF14, RPS8, TBC1D4, ATIC, KIF13B, RPS19, C3AR1, OGT, DAB2, RIC1, LILRB5, TOM1,
GADD45G, LMO2, PDK4, BRAP, LRRC23, ABCG2, KLK9, EIF5B, ILF3, SQSTM1, MDM2, ADAM11, CCN2, RAB29, ZNF148, CACFD1, FAM177A1, CLDN1, TAF1C, PABIR2, AMPD2, MKRN1, ALOX15, STX6, MAD2L1,
AL139022.1, EPS8, ACTG1, PNLIPRP1, PRKAR2B, SLC23A1, CFAP410, LTF, PMF1, CD99, AC006276.1, PAFAH2, LMO7, EZH1, SSBP4, DLGAP5, CYP24A1, PCNX4, VSNL1
